pancreatic hypoplasia-diabetes-congenital heart disease syndrome
Rattus norvegicus, Alliance of Genome Resources disease annotations

A syndrome characterized by partial pancreatic agenesis, diabetes mellitus, and heart anomalies that has material basis in heterozygous mutation in GATA6 on chromosome 18q11.2.

Identifier: DOID:0111733
Synonyms: congenital pancreatic hypoplasia with diabetes mellitus and congenital heart disease; GATA6-RELATED CONGENITAL HEART DISEASE WITH OR WITHOUT PANCREATIC AGENESIS OR NEONATAL DIABETES; HDCA; heart defects, congenital, and other congenital anomalies; PACHD; pancreatic agenesis and congenital heart defects
Parent terms: is a autosomal dominant disease; is a pancreatic agenesis; is a congenital heart disease; is a syndrome; is a diabetes mellitus
Evidence codes: IEA electronic annotation

Associated genes (1):
- Gata6 (GATA binding protein 6): implicated via orthology, IEA based on GATA6 (Hsa)
